Organism: Caenorhabditis elegans
Source: WormBase anatomy annotations

Genes expressed here (32):
- alx-1 (Apoptosis-linked gene 2-interacting protein X 1): WBPaper00026869
- cdf-1 (Cation diffusion facilitator family protein 1;Zinc transporter 1): WBPaper00005255
- ceh-20 (Homeobox protein ceh-20): WBPaper00028766
- cki-2 (Cyclin-dependent kinase inhibitor domain-containing protein): WBPaper00034720
- cwn-2 (Protein Wnt-2): WBPaper00028436
- dab-1 (PID domain-containing protein): WBPaper00006219
- daf-12 (Nuclear hormone receptor HR3;Nuclear hormone receptor family member daf-12): WBPaper00004181
- ddb-1 (DNA damage-binding protein 1): WBPaper00028868
- dep-1 (Receptor-type tyrosine-protein phosphatase dep-1): WBPaper00025197
- dre-1 (F-box domain-containing protein;F-box protein dre-1): WBPaper00029151
- ect-2 (Protein ECT2): WBPaper00026774
- egl-17 (uncharacterized protein): WBPaper00003045
- egl-18 (Putative transcription factor egl-18): WBPaper00005609; WBPaper00006429
- eor-1 (C2H2-type domain-containing protein;Zinc finger protein): WBPaper00005344
- eor-2 (EOR-2): WBPaper00005344
- eps-8 (SAM domain-containing protein;SH3 domain-containing protein): WBPaper00027626
- gon-4 (GON-4-like protein): uncertain, WBPaper00004450
- let-765 (Protein strawberry notch homolog): WBPaper00036029
- lin-17 (Frizzled-4): WBPaper00002543
- lin-25 (Protein lin-25): WBPaper00003330
- lin-36 (Protein lin-36): WBPaper00003632
- lst-5 (C2H2-type domain-containing protein): WBPaper00050572
- mir-84 (ncRNA): WBPaper00025025
- mom-2 (Protein mom-2): WBPaper00028436
- pig-1 (Maternal embryonic leucine zipper kinase): uncertain, WBPaper00027680
- plx-1 (Sema domain-containing protein): WBPaper00005257; WBPaper00025240
- pry-1 (Axin-like protein pry-1): uncertain, WBPaper00005278
- sel-2 (Putative neurobeachin homolog): WBPaper00028987 | uncertain, WBPaper00005281
- sel-8 (Protein lag-3): uncertain, WBPaper00004207
- smp-1 (Sema domain-containing protein;Semaphorin-1A): WBPaper00025240
- sur-2 (Mediator of RNA polymerase II transcription subunit 23): WBPaper00002286
- vang-1 (Vang-like protein): WBPaper00032129

Structure: P5.paa
post-embryonic cell of pedigree P5.paa
Identifier: WBbt:0007253
Parent terms: is a post-embryonic cell
